# RORC (RAR related orphan receptor C) (part 4 of 5)

Organism: Homo sapiens
Source: GTRD 20.06
Method: at least one ChIP-seq meta-cluster of the factor in the promoter, -1000 to +100 bp from the transcription start site

Bound genes, continued:
PRPSAP2, ENSG00000266302, TDRD5, RDH13, RSPH14, PDE1C, PTMAP5, RN7SKP142, RIMS1, BRCC3, ZNF12, AC010997.2, EHMT2, RBM24, AP003680.1, RANBP1, CLBA1, HMOX2, OR7E47P, SYNGR2, COG5, SUCO, ENSG00000259205, CIMAP2, ISCA2,
ATIC, LRRK1, ENSG00000267227, ZDHHC11B, CFAP99, PLCG1, ASS1, MIRLET7I, ENSG00000213205, NOC2LP1, TRPC1, FBF1, SLC17A9, PHF20L1, TLCD1, AL359915.1, AKNA, CD47, FA2H, ASPG, SUSD5, CHMP5, RMRP, KCTD1, RNF19B,
ENSG00000260411, ENSG00000261233, FAT1, PITPNM3, AL731577.2, PPIE, SIX5, NLGN2, CTSD, MAPK8IP2, AC021016.3, AC009065.6, GDF1, NDUFV2P1, ENSG00000277830, NARF, KRT86, LUZP1, CA8, TLCD3B, AC135050.3, DHX34, L3MBTL1, CNOT6, SKAP1,
NDFIP2-AS1, BSPH1, ZFP28-DT, GALNTL6, DRC5, SRRM1, ENSG00000271149, ENSG00000233073, TCERG1L, NSMCE4A, AC027682.6, ENSG00000273004, ENSG00000277357, HOXC13-AS, CERS1, MDFI, PRXL2B, GGT7, PITHD1, ENSG00000186854, NECAB1, CCDC102B, RUNDC3A, ENSG00000224309, PPEF1,
AP1S3, ZBTB17, GNB1-DT, PLEKHA6, CDKN2B-AS1, CTNNA1-AS1, LTBP1, SCMH1-DT, CAMK4, CAB39, ENSG00000226386, ATP2C2, ARL2BP, MTHFD1L, TRIM67, GTPBP1, CHPT1, LOC101929073, RN7SL160P, SAPCD2P2, SLC25A3P1, PIM3, ENSG00000260213, PCED1A, ARHGEF15,
ITGAE, ADAMTS10, NKAIN1, GIPC1, ENSG00000252139, ENSG00000277227, CRLS1, AFG3L2, CDC25B, RPRML, AC244517.7, PGS1, CCM2, MTX1, NCKAP5-AS2, PKP2, CLTB, POLR2B, ZNF839, MMP23B, EMX1, TTF2, TTC9-DT, APP, ANKDD1A,
MIR4734, GPR156, TOP2A, GRM1, MYO5A, HINT2, AC069213.1, RPH3AL, CRABP1, TPST1, HS3ST5, MIR4326, DGAT2, CAPN12, COL27A1, ARHGAP45, ZMYM4, MIR3186, ENSG00000236437, CALN1, AMMECR1L, LOC105376805, ACP1, TRIM28, ACVR1C,
MBNL3, ZNF747-DT, TRIM59-IFT80, PUSL1, RAB11FIP2, ORAI1, SYN3, MAP3K9-DT, ARHGAP6, BMP7, PLXNA3, POLG, LTBR, MSN, ZYXP1, TTBK1, ENSG00000250900, SIVA1, APC2, DEPDC1B, AC078909.1, WDR4, USP12, GPR146, ENSG00000176124,
DHX15, ENSG00000260148, RNASET2, KMT5AP3, AC008736.2, GNG7, AC006058.3, OPN3, ENSG00000278852, RNA5SP358, ENSG00000205424, ENSG00000217801, MYZAP, ENSG00000179277, TIE1, ENSG00000253618, RHPN1-AS1, ENSG00000182814, ENSG00000241318, ARFGEF1, SLC22A23, ENSG00000253798, MZT2A, RPS17, PECR,
ENSG00000231188, CASC3, FAM135A-AS1, LCN8, MAGEF1, MCL1, GPX7, TMEM271, ANAPC4, KCTD15, SLC8A2, TMEM175, MYH7B, PPP3CB-AS1, ENSG00000231566, WIZ, ENSG00000228125, PHACTR3, PCYT1A, SLC7A5P1, AC098828.2, ENSG00000188365, RN7SL32P, SLC38A12, CRY2,
ALX1, GSEC, NIPSNAP2, ITFG1, PTHLH, PRKD2, RRP7BP, DPY19L4, FIBCD1, RGL3, RHBDD3, SLC5A6, ARHGAP23, MOK, TGFBR3L, NFATC3, NENF, ZNF662, DNAAF3, HSPG2, ENSG00000234509, LIN28B, COL2A1, ENSG00000248895, SORL1,
SPG21, MYORG, ETV4, SPART, ENSG00000250692, PIP5K1B, DHCR7-DT, ENSG00000279381, ENSG00000266013, AC017104.1, TAF4, LINC02684, PYCR3, YME1L1, CLDN14, PHYHIPL, SPATA7, IDS, ENSG00000232230, MCHR2-AS1, ENSG00000268892, POMT2, C11orf68, ZNF420, HOXA11-AS,
ILF3-DT, MORF4L1, DEPDC7, PARP8, CERKL, SLC1A6, RASSF7, ENSG00000268942, GALP, ENSG00000229664, AC092117.1, PKD1P3, METTL21A, CCDC144A, SLC10A4, TTC9, LINC00937, SNCAIP, RHBDF2, MFGE8, ENSG00000260165, IL6ST, MXRA5, BSG, AC010223.1,
ENSG00000255835, GUCY2D, ZNF696, AC133552.5, LETR1, APTX, AP001266.2, MTFR1L, NIPSNAP1, MSH2-OT1, CAMSAP3, WDFY3-AS2, TMEM183A, LANCL3, ARL16, AC139493.2, ENSG00000275130, FAM13A, AC004825.2, PC, LGALS3, FDFT1, CNMD, LINC01089, ENSG00000242411,
LIPT2, PLPPR2, SRD5A1, ENSG00000214077, SLC16A9, GNA11, CCER2, MST1L, ENSG00000260905, VDAC3, ENSG00000262903, STIM2, TMCC1, ENSG00000233381, KCNH4, SPATA32, HIP1R, LINC02674, CLMB, NKTR, BAIAP3, COL1A1, RUBCNL, AL451007.2, ENSG00000224337,
ACSL6, GGH, GLIS3, ADCY6, GNB5, ATXN2-AS, RCOR3, PDLIM4, ECRG4, ITIH5, TEAD1, DOCK11, ENSG00000230555, ENSG00000237920, ENSG00000226085, ACTN4, ENSG00000283277, ENSG00000280020, TFB2M, LHX4, WWC3, ZFR2, AL022329.2, ZXDC, RGS14,
ADGRF3, F12, ALOX5, NDN, TAFAZZIN, NSDHL, SLC4A4, KIFC2, PIEZO1-AS1, EOLA2-DT, TRIM65, SAMD8, AGPS-DT, SARM1, CPLX1, B4GALNT1, SRSF4, PLEKHG4, ENSG00000224172, PCMTD1, PNMA8A, ANGPTL6, TEX29, ZNF248, AKAP8,
CRACDL, AKAP8L, SPIRE1, H3P36, DYDC1, DSEL-AS1, LOC105375344, CDT1, WDR70, EBF2, BMP1, NCMAP, MYO5B, VPS26A, HLA-DPA1, DDX11L5, PCDHGB6, RPTOR, HOXB5, NKAIN4, LINC01233, COMMD7, TMEM65, AC018653.1, AC104758.2,
UCKL1, REM1, ST3GAL1, FHIP2A, LYPD6, ENSG00000227491, TMEM253, LINC01381, DHX9, ITSN2, EFCAB6, EEF1AKMT2, ILKAP, ENSG00000218027, ENSG00000275646, DNAJA4, GLMN, WFDC3, TRNP1, OSR2, AL391069.3, LINC02899, NR1I2, SLC25A29, AC118553.1,
LOC286177, MAPT-IT1, LINC03025, CPLX2, ANKRD24, UNC5A, ARF5, UBE2V1, SLC12A5, ARMC2, ENSG00000234629, AC097724.1, HEATR5A-DT, NUP85, BAIAP2-DT, KREMEN1, AC018926.2, ENSG00000280225, SLX4, CHRM3, LINC01607, AC008608.2, MEGF6, PSMG2, PIP4P1,
AL445645.1, ANKRD11-DT, ENSG00000237517, AC005696.1, LOC124904441, ENSG00000249740, FAM117B, ENSG00000229237, RALYL, ABCC8, METRNL, ENSG00000229107, ENSG00000260093, THBS4, AL138995.1, LINC01679, PSCA, ZKSCAN2-DT, AC008764.6, MIR4492, ENSG00000258924, UNKL-AS1, PDLIM7, ENSG00000261727, CIT,
MIR1470, CDCA2, MFAP2, SNHG17, ENSG00000234044, CELF4, COPZ2, FAM161B, KCNN2, YTHDF3, MAPK6, CRPPA, RTN4, MIR153-1, PAFAH1B1, KIAA1671, COL4A2, PPP1R14A, BCL7A, CDK18, HAP1, LRRFIP1, PET117, PDCD2P1, CPNE6,
CFAP100-DT, SOCS2, TMEM147-AS1, FMOD, GNAI2, PDZRN3, NDRG4, CKAP2-DT, GALNT12, GALR2, ENSG00000259821, ENSG00000265015, MACROD1, LINC01565, WRN, RNU6-150P, RHBDF1, LINC00879, AC022113.1, ENSG00000234534, MAP4K4, ENSG00000213453, BZW1, SCAP, PAX6,
PDLIM2, ZNF384, SNPH, LSM6, MEIOB, LRRN1, CYTH3, ARPC1B, ZNF99, CYP2J2, ENSG00000267598, CDH20, EP400, STEAP3, GRIN2C, FNDC4, RANBP3-DT, SLC5A3, MIR3667HG, C13orf46, CNBD2, DISP3, TLE2, BEX1, ZNF805,
SFTPB, SLC25A31, CSPG4P13, CLEC12A-AS1, PHF21A, PIP4K2B, FOXJ2, AC061961.1, ALDH4A1, STKLD1, ENSG00000274798, EFHC1, FOXK2, AC119427.1, RN7SL105P, C17orf100, HPN, PARAIL, SLC25A43, ANKRD28, TMEM179B, CIB2, ENSG00000260081, NFYC, UBE2D3,
SSPN, CNGA1, AL133499.1, CDNF, GSPT1, AC017100.1, ENSG00000198788, ENSG00000254635, ENSG00000251108, BAALC, LGI2, ARL6IP4, FENDRR, FNDC11, EXOC7, REPS2, DDX59, ENSG00000269505, TEDC2-AS1, ENSG00000279613, KDSR-DT, HOOK2, ENSG00000253697, LOC400026, TPRA1,
XPO1, VIM, SFMBT1, CSRP2, DIRAS1, ENSG00000180610, SLC16A12, SMAD9, TSPAN3, KRAS, IDH3A, ENSG00000271340, PLOD3, AC012150.1, MIR4733, RNF32, EYA4, SLC22A17, RAB4A, SLITRK5, CYBC1, DHX37, TRIM45, LBH, MMP24,
EIF2B3, SLC6A16, TIRAP, LOC124900275, MTCL2, RN7SKP153, RILPL1, CCN1, RARRES2P5, UBR5, NAAA, CDC42BPA, ENSG00000251273, CT62, GARIN5A, TEX2, AC009560.1, NEFHP1, DUS2, ALDOC, CCDC112, PSMG3-AS1, DYRK3-AS1, ENSG00000237753, AP1S1,
LINC00664, ARHGEF18, AUP1, CADM4, SUGT1P4-STRA6LP, SLC26A8, ARHGAP28, AMOTL1, MAK, TNFSF12, ROBO3, ENSG00000260281, ADGRG4, ZNF713, PTRHD1, FAM50A, FN1, ENSG00000240429, ENSG00000272205, ST6GALNAC4, STUB1-DT, TICRR, SCIN, ENSG00000226419, MAGI2,
TTLL7, CPSF1, ENSG00000268148, RAB35, AP1B1P1, NARF-AS2, CFTR, PIWIL4, STARD13, SEPTIN4, EPHX2, ENSG00000180105, AP005901.2, WSCD1, PXT1, LINC01210, RUFY1, ANXA5, TSNARE1, PLEC, MIR1244-2, ISOC1, ENSG00000254190, RCN2, MIR6893,
ENSG00000255581, RNU6-481P, VN1R38P, AL162274.1, SLC25A5-AS1, WNT2B, SYCN, LRRC8D, HOMEZ, ARL2-SNX15, PRELID1P1, KNOP1, SLC30A3, VMA21, LOC100422398, TTC9C, ZMIZ2, KLF13, JOSD2, ENSG00000268870, PDF, ANLN, SPAG1, OSGIN2, CANX,
CD63, RPA1, EPHA8, TOB1-AS1, NQO2-AS1, RAD52, LINC02739, AC073343.2, ENSG00000230415, PFKL, ENSG00000255730, TNFRSF14, ANO10, AC048341.2, KCNK16, ECH1, FGD5P1, BANF1, ELK3, EDEM1, AGRN, SPINDOC, RTF1, UBA5, SFPQ,
AC096536.2, HSP90AA1, RPS2P8, KANTR, OLA1P2, HDAC1, ENSG00000238165, MIR6726, ROSSALIND, MIMT1, ATP6V0E2-AS1, RBFOX3, STMN3, ENSG00000271119, TBCD, TXNDC5, NAA50, BLTP3B-DT, AL023803.3, ENSG00000266473, NHERF2, REEP1, RIMKLA, GALNT2, PPM1M,
TCF4, SNORA78, ENSG00000251450, PIK3R1, CEBPG, SLITRK2, RAB37, GOLGA2P9, ENSG00000231793, ENSG00000174403, SALL4P1, SUCLG2-DT, ENSG00000267121, CCER1, MAPDA, TBX4, QPCTL, NR0B1, RAN, CROCCP3, CFAP97, CMTM1, TTC4, DTX1, CYP51A1,
BTNL12P, TULP3, ENSG00000267280, ENSG00000232696, TRAPPC9, PLXNC1, PSTPIP1, DAZL, AC079305.3, ENSG00000270427, NEUROG3, AC093817.1, FNTB, AC073957.1, PLAG1, GCNA, RPS6KL1, MRPL28, ENSG00000263212, E4F1, ACSBG1, AHCYL1, MDGA1, ENSG00000178836, NCDN,
GLTPD2, SPSB4, ENSG00000179967, ZDHHC5, ENOX2, HHIP, TLR5, FOXP2, OLFM1, ENSG00000231466, TTLL10-AS1, ASIC3, NEK7, SERPINB1, TMLHE, CR1, MAN1A2, CD24, PDPR2P, DKK3, SLC25A42, MCF2L2, RPSAP17, LINC01547, ENSG00000279605,
NPB, LINC01627, ZNF710, SLC35E4, ETHE1, ENSG00000254678, SNORC, RAPGEFL1, ENSG00000255136, IGSF22, LSM5, CATSPER2, LINC01194, TLE4, BICD1, CRTC3, INSIG1, MAN1B1, AC009487.1, PRRC2B, SOS1, NTRK3, TMEM38A, ENSG00000241439, KLRD1,
ENSG00000278982, NUDT11, HOXC-AS1, DYRK3, ENSG00000267751, UNKL, FSIP2, LOC105373346, EML4, C1orf94, ATP13A1, HYMAI, GFI1, HDAC7, CRTC2, ELOVL1, ENSG00000176243, KLHDC4, ENSG00000236008, AC015819.1, SLC35H1, DNAJC3-DT, KHDRBS3, SIX4, FOXQ1,
HSF2BP, DSC3, PRSS27, DBF4, EXTL1, LSR, ENSG00000198555, ENSG00000272135, SUMO2, ENSG00000272916, PPP1R2, RAPGEF1, BMERB1, DCK, FUZ, C11orf96, LINC03008, CADM3, ADNP-AS1, SESTD1, KDM3A, LINC01606, AC022915.3, SLC2A1-DT, ZNF623,
SEL1L2, MFN1, DDX54, ENSG00000269303, THAP9-AS1, TMBIM6, GDE1, ECI2-DT, CTSB, ANKRD33BP1, TKTL2, SPAG4, COPS6, RAB22A, ENSG00000266718, PUS1, LRRC37A11P, SGPP1, PNRC1, GRAMD1B, LPAR2, POGK, ATL2, SAMD15, NSUN2,
ENSG00000196593, MIGA2, ARGLU1, DHRS4L2, TMEM129, YIPF6, ZER1, ENSG00000181355, GPBP1, PSMD1, SLIT3, TTC38, GUCY1A2, SLC26A1, KMT5AP2, ENSG00000230914, DENND5B, AC108102.1, ENSG00000231240, GREB1L-DT, SFRP2, RBM11, AC243829.1, PTPRU, CABLES1,
FZD10-AS1, ATG4D, FLT3LG, ELOBP2, SLC12A2-DT, ST6GAL2, MAPK8IP3, ADAMTS7P1, MLF2, ZNF20, AC093503.1, ZFP41, USP33, ENSG00000273908, ENSG00000178882, ENSG00000260249, AC022613.2, SECISBP2, SNX5, ENSG00000203706, TMEM14B, ENSG00000267322, GSE1, SEC63, ENSG00000175741,
SLC41A1, PIK3CB, PLEKHG2, HOTAIRM1, NBEAL2, TFAP2E-AS1, P2RX5, CDCA7, MMP16, GPAA1, CPM, IRF1, AC022364.1, PDZD2, SUPT20HL2, EXD3, ANKRD29, DYSF, LAMC1, HM13, AC106795.3, LINC-PINT, ENSG00000234043, PRDM5, PROSER3,
ENSG00000267383, AC020910.5, KCNK3, ENSG00000265982, ZNF280B, RASL11B, RPL8P4, PARP1P1, RELN, ZC4H2, ISYNA1P1, MIR4664, COL25A1, PTGES2, MAN2B1, CASP2, NRBP1, AC084116.2, SLC29A1, ENSG00000272502, SH3GL1, ATP12A, RIN1, HCFC1, ENSG00000249421,
C16orf89, H6PD, ENSG00000258038, DRC4, TAPBP, MPLKIP, CKM, SNORD23, TMEM200C, ZFPM2, GPRASP1, MAPK8IP1P1, TP53BP2, MIR5189, PIERCE1, IL21R, TBX20, MIB2, MIR6765, ENSG00000266950, ABCA17P, ENSG00000277327, JADE2, GAMT, CROCC,
DENND11, VASP, NPHS1, SPHKAP, GATA3, PRDM8, ZNF667, CCDC110, CCNDBP1, RAB11FIP3, FOXD3-AS1, STX1B, RBM46, ZNF583, AC012485.1, CRYGN, ENSG00000261719, MIR339, GRIN2A, CHRNB1, B4GAT1, MIMS1, STARD10, CACNA1G, GPR50-AS1,
ENSG00000215326, ENSG00000256968, ENSG00000250030, ENSG00000137843, USB1, NAXEP1, ARMC10, ENSG00000226659, SNURF, SLC5A7, MRPL20-AS1, TMEM191A, ZNF677, CFLAR, TBC1D8, ENSG00000237351, ENSG00000259784, RPRM, GMDS, RPN1, AC010980.1, RRAGD, MAPK3, CSNK1A1L, BABAM1,
ENSG00000238058, RFWD3, BCAR1, LRRC37A3, ACTN2, SS18, CABP7, FOXI1, LOC124903889, ENSG00000242242, TTYH3, HECTD4, LINC01159, ANK1, GRK1, C7orf57, JCAD, ENSG00000272967, FAM174A-DT, ENSG00000181097, KCNA4, GPR161, TZMP1, ENSG00000279035, CCDC171,
B3GNT2, DCUN1D4, ENSG00000278013, AC091489.1, ZNF267, ENSG00000230080, EMP2, LINC02055, DRC1, BRSK2, PPP1R3C, ENSG00000233509, KDR, ZNF382, TOP3B, NAA20, SRCAP, ABCA2, ENSG00000256779, MYL12-AS1, AC092807.3, ENSG00000248337, AFAP1L1, ENSG00000180071, FBXW4P1,
ENSG00000279840, NPAS1, TMEM201, EIF2B4, ENSG00000230021, SAP25, MAD1L1, ATG3, AC099811.5, TUBB2B, CPEB1, SSR4P1, EEF1A2, GPS2P2, ELAVL2, AP2A2, ZBTB47, DPY19L2P2, AC090115.1, PAQR9-AS1, BCL7C, CCDC40, ENGASE, TRABD-AS1, CTBP2P7,
ENSG00000214330, KCNT1, ZDHHC9, GATD1, MMD2, SRD5A3, INTS4P1, SH3BGR, CHST5, SLC27A1, AC100778.2, SH3GL1P1, AL353803.2, CSNK1G2-AS1, ANKRD20A11P, RREB1, ZNF367, TCF12, TMX2, INTS11, RPL10, KCND3, PTDSS2, ANKMY1, NAB1P1,
NUMBL, TOGARAM2, TCF7L1, TICAM2, LOC100287290, ZBTB11-AS1, IRX1, DLG4, SOHLH1, ITGB1, ENSG00000230097, SEPHS1, GOLGA2P5, NRL, SPATA20, KLK13, ANKRD11, ZNF41, SOX10, L3MBTL3, TKFC, MIR4300HG, AC079949.1, GAK, ENSG00000248711,
STAC, SMIM12, ENSG00000240063, AP006587.1, WNK1, AC026691.1, GLDN, AC244453.2, ENSG00000237931, SP8, CARS2, CIDEB, ENSG00000274310, NDST1, TBL3, GNA15, ENSG00000259363, IDH3G, NPAP1, ENSG00000144455, IPO9-AS1, C1QL1P1, ROCK1P1, ENSG00000226803, BBS1,
FERMT2, FBXL19, INPP5J, LINC02691, SCD, SLC2A6, HNRNPL, SHISA5, APH1B, LAD1, ENSG00000250332, PRRC2A, INPPL1, ENSG00000279393, HNRNPUL1, ZNF569, CMIP, SCAF1, MVB12A, MEGF10, ENSG00000232882, KAZN, DPY19L2P1, RAMP1, ZNF773,
ENSG00000248955, NAGK, ENSG00000214820, AC145207.7, POR, CWH43, OR7A10, ENSG00000186301, SEPTIN8, CMAS, ENSG00000275395, AC008622.2, KMT2E, MCM7, RPP14, IRF8, TRPC6, ZNF407-AS1, RSAD2, NCR3LG1, ZNF575, NAB1, LPIN2, PELI2, LRATD2,
GABBR1, RHNO1, HMGB2, SPTBN2, ZNF385A, MT1H, ADAMTSL2, AC133550.3, TTC12, C22orf39, CDCA7P1, ZCCHC8, CHKA, ENSG00000262920, GSN, LINC02418, ZBTB35, LETM2, AP001107.2, ZSCAN32, ENSG00000227799, ENSG00000215802, BARHL1, PARD6A, ENSG00000254692,
HPCAL4, RSBN1L, CTAGE14P, FANCB, AC104472.1, ANKRD20A8P, MTUS1-DT, ENKD1, ATP6V1E2, LINC00336, ARFGEF1-DT, GRM8, CCM2L, ENSG00000276412, DPP6, AC010538.1, CSRNP1, KCNAB2, SRP68, VSIG10L, CNOT12, ENSG00000184303, ZMYM5, MEIOSIN, SOWAHA,
MYO1F, MLNR, PACSIN3, FITM1, SSH2, TSEN15, DOT1L, LOC400622, ENSG00000233347, PPA1, AP003119.3, ATP2C1, TLK2, MGC16275, ENSG00000176007, CLPTM1L, C2orf15, SMG7, DNMT3A, KCTD14, AK3, RPL6, HIPK2, ENSG00000258017, ENSG00000281548,
CFAP74, SRMS, POLR2H, PINX1, DIO3, WWTR1, PRUNE2, L2HGDH, ENSG00000213120, ENSG00000232063, NR1H2, AP001505.1, AC019209.3, WDR49, NKX6-1, MIR4306, EGFL7, LRMDA, FOXC2, ELOVL3, PGAP2, CYLD, ENSG00000259338, TYRO3, LOC124905068,
YBX1P9, CD37, DGKG, PIGP, RAP2C-AS1, NUDT19, ENSG00000280530, FKBP11, MICAL1, CDCA4, AC097358.2, AC005785.1, CARD14, RNFT1, ADGRL3, HDGFL3, XRCC6, RGMB, ANKRD10, DMRTB1, AP001476.2, SEC61A1, DPP10, TNFAIP8, FHDC1,
VAV1, PACS1, TRAM2, BMPR2, MTRES1, PCID2, GBP5, YBEY, PDIK1L, GNL1, RF02164, ENSG00000271714, LINC03100, GATA2, NDUFAF8, SPRY1, DGCR2, ENSG00000271380, CACNG4, FBXO7, DGCR5-1, SYNE2, ENSG00000256717, PAN3, CYYR1,
CDKN1A, PADI2, NOVA1-DT, SYNPO, ZNRF1, MIR193B, COL9A2, ITGB8-AS1, E2F4, LSS, C6orf141, KIF21A, TOM1L1, MIR520E, ALKAL1, CEP55, AC090358.1, AC120498.8, AL035425.2, SRRM3, PDSS1, BHLHA9, MSLN, ATF4, ADGRA3P1,
BEX3, ILF3, AL449423.1, WDR45, IQGAP2, AC113398.2, SPPL2A, MT3, MARK3, TRAK1, MYO1C, DOCK10, LRP4, ENSG00000232380, AC067750.1, STAU2, PCGF2, CHST9, ERG, ENSG00000248127, IRAK3, PTOV1, TUBA3C, ATF3, ENSG00000259515,
B4GAT1-DT, AL162713.1, PPP6R3, ACKR3, ATP1A1-AS1, WDR47, PSMG3, MCM2, SGK1, ATAD3C, MILIP, EMD, PLEKHH1, ITPKB, TMEM54, SYDE2, SUSD1, ENSG00000261029, APBA1, PRXL2C, FNBP1L, ENSG00000243289, AC084125.4, KCNK4-CATSPERZ, ESRRA,
EMILIN2, ENSG00000270598, WIPI1, TRRAP, GJC2, KIAA0930, ASB6, MIR181C, LOC124904917, GOLGA2, TRIOBP, AC091212.1, SEC22C, ENSG00000226040, ABTB3, ZNF250, ALKBH4, MARCHF3, MIR663B, GNG5B, MIR4632, MFSD2A, AKAP2, SLC2A5, INTS1,
SORBS1, LOC400347, ENSG00000229511, GOLGA7B-DT, TBXT, LINC01852, MIR1229, ENSG00000251161, MIR124-1HG, LY6D, ENSG00000260308, CRB3, FGF13-AS1, AC009716.1, OPA3, WDR91, AC011474.2, ENSG00000242687, CHD9, HSP90AB1, GLS2, MAP3K11, HACL2, MIR3181, SHISA7,
HMG20A, MCM4, GRINA, BACE1, AL500522.1, NIFK-AS1, VPS26B, LRRTM1, SCAMP4, PHPT1, TNNT1, CDH5, PIK3R5, ENSG00000258990, ENSG00000233203, ASIC4, SPEG, KIAA1191P2, AC099567.1, LINC01016, CATSPER2P2, MYBL2, UBTF, NUTM2A-AS1, ZNF331,
CYREN, CAMK2N2, ENSG00000258256, MITF, ZNF274, RNA5SP359, LOC101928796, MLLT3, TMEM161A, FEM1AP3, TMEM8B, IL17D, INSL3, ENSG00000275468, ENSG00000251604, FGF20, ARHGEF26, LOC105369167, PVR, ENSG00000203616, FOXH1, AVPR1B-DT, PBRM1, EDIL3, STYXL2,
KLHL5, ADAMTS20, DIXDC1, AC008738.7, RALB, LACC1, OSBPL8, SRRM2, BDNF, COMT, STOX2, CPT1C, PHKA2, UBE3C, CELF6, CYRIB, YIPF4, ESRP2, INSYN1, RPS6KA4, TSLP, PROS1, ENSG00000259788, IFNGR2, G6PD,
VWDE, OVOL2, BTBD2, ERBB2, FBXL8, TMEM62, CBX3P2, ENSG00000270889, PKDCC, AC027243.1, CDK6, SEC61B, IK, PTPRD, ATOH8, LNP1, WDR86, RCOR1, PTGER3, GCC2-AS1, BCAT1, ATRNL1, GRAMD4, APOO, AF067845.5,
TDRD10, MAN2C1, CNTNAP3, SHISA2, P3H2-AS1, ABCC9, WASF2, CTPS2, ADAM8, ENSG00000230039, ASPA, CPAMD8, KDM2A, ZNF211, BPHL, ENSG00000251405, ENSG00000283635, SLC35A4, ABCA3, ZNF799, ENSG00000215478, GALNT3, ENSG00000186940, GEMIN6, CHST1,
ENSG00000235554, FAM120B, LGI4, CCDC88B, NTHL1, STAG2, SACK1F, AC080013.5, B9D1, ACE, STAP2, RFX4, GPR3, H3-3A, USP35, CDH23, RGS17, NAA40, COX4I1, ENSG00000256073, CFL2, LINC01591, MAF, TM2D3, NPAS4,
MATN1, ENSG00000232460, CATSPERZ, IGDCC4, ZNF865, ADPRM, TLL1, ZNF735, LINC01647, NSD2, SLC12A7, ARVCF, ENSG00000250031, SRCAP-AS1, USP13, NDEL1, GMNC, ESYT1, VPS51, ENSG00000203414, TBX1, SERPINB9, KCNA6-AS1, MGRN1, WDR82,
ENSG00000258655, STK10, ENSG00000255551, PMS2, AC027031.2, FAM76B, ZNF527, DCAKD, GLTP, FAM13C, MIF4GD-DT, PIK3IP1, SCGN, ENSG00000267395, ZNF688, NPHP3, MTCYBP6, FBL, VAX1, IFT38, FAM110A, FXYD7, PXN, FBXO39, MYOD1,
SYNRG, GLRB, BRF1, SNORD29, CHTF8, ENSG00000219039, Z98884.1, PLSCR1, KCTD5, PRKAR2B, C8G, WNT10A, MIR4540, ENSG00000182347, DDX25, C19orf67, FXYD6-FXYD2, ENSG00000272931, CNPPD1, CELF1, ENSG00000255585, ENSG00000159712, ENSG00000280087, ZFP62, NR4A2,
RET, LDHAL6A, MYLK3, PRDM11, TAGLN2, ADAMTS7P3, EBP, AL590235.1, DAP3, ENSG00000227376, CAAP1, BSN-DT, ENSG00000223476, TRAK2, FCSK, FAM111B, ATP8A1, ANHX, PGBD1, AC007552.2, ENSG00000265028, ENSG00000224637, NCK1-DT, GARRE1, MTDHP4,
C6orf47, CASR, PPP3CA, H3-7, R3HDM2, MYB, ANKRD40, SV2A, ENSG00000258611, PTH2R, ATP8B2, ADRA1A, BTG4, ENSG00000277553, ENSG00000174408, LEF1-AS1, SLC44A3-AS1, C1orf74, ARSI, MLLT10, LOC105374971, RUVBL2, ENSG00000176700, C17orf107, DDR1,
AP000936.1, LARP6, RBM38, DRD4, LGR4, LOC124905258, LINC01252, ZBED8L, FRG1-DT, MAPK14, ENSG00000213612, NDFIP2, CACNA1H, ATMINP1, AL031714.1, PAM16, HNRNPA2B1, SF3B6, TRAP1, ENSG00000274934, ENSG00000260584, SLC27A4, PLXNA4, CYP1A1, GSX2,
CNIH3-AS2, NUDT16-DT, CMKLR1, ZNF582, LZTS1, ENSG00000267409, PAK6-AS1, KRT7, LCP1, AHCTF1, ENSG00000283065, H1-10, ALDH2, SLC25A12, ENSG00000213630, AP001269.4, XXYLT1, TFAP2A, AIF1L, CDV3, DYNC1I1, PLIN2, SLITRK3, MXD4, ENSG00000227700,
PITX3, SQLE, CRYGD, TMEM250, ETV7, VMA12, BIN2, SLITRK4, CHMP2A, ENSG00000249599, SMC3, ARHGEF26-AS1, AKAIN1, ENSG00000238166, PARP2, TCEA2, GMEB2, ENSG00000273472, OXSR1, RASSF10, PPARGC1B, AIFM3, AL139123.1, ACTL6A, MIR9-1,
ABHD17C, SLC45A1, RP9, FZR1, LRRC75B, DYRK1A, GET4, CDHR1, COPB2-DT, HNRNPF, DUX4, ROMO1, ENSG00000265574, PDP1, CKB, ENSG00000259347, ARIH1, NEURL1B, AP001178.1, SOCS1, ATP13A4, ZDHHC3, HMGN2, NDUFA2, OSBPL6,
LHFPL7, ATP6V1C2, MPPED2, GPR137, COL20A1, DPEP1, CMTM7, FNTA, MEN1, ENSG00000253569, AC104002.3, AC024651.2, ZNF775-AS1, TCAF1, AL663074.1, ZNF571-AS1, ALPL, APOLTP, TVP23A, ENSG00000233905, ZNF706, MAD2L2, CACTIN, BCAR3, ANKRD20A5P,
HCN2, DNMT3B, LRRC2, ST8SIA1, TNFRSF11A, IL10RA, SLC30A10, PRR29-AS1, TMTC2, TECPR2, AC011498.6, SAMD3, TWF2, ADM5, CCDC69, ENSG00000260005, FSD1L, CRYBG2, PRRT1, ENSG00000256500, CYRIA, PRKD3-DT, FTH1P10, ENSG00000254855, CLCN5,
ARHGAP30, ENSG00000228519, ASAP1, ENSG00000183929, KRT18P55, AKAP19, PLD2, SLC6A8, KRT87P, BRME1, Z99943.1, DPYD, CTNS, FAAH, PRRG1, DOT1L-AS1, RNY3, UBE2J2, AL357054.3, ZFX-AS1, AP001107.6, CD63-AS1, C3orf52, ENSG00000237065, PABPC5,
TBC1D10A, LINC01347, LRFN2, MIR4470, HPSE, ZNF492, NDUFV1, FAM171A1, ENSG00000228532, TOX, ZSCAN1, ENSG00000257341, SMIM45, ENSG00000225603, ENSG00000265038, EHMT1, SPMAP2L, AL158211.3, ENSG00000235108, ENSG00000213539, RN7SL810P, AL162412.1, RNF139-DT, MLLT1, PPP1R3E,
XK, INAFM1, N4BP3, SLC35G5, DCUN1D3, SPSB3, CELSR2, SPI1, VARS2, OLA1, LAYN, AC040174.1, ENSG00000280426, MFN2, ZNF511, DRGX, CECR2, MAP3K20, KCNS1, RBM26-AS1, PLXNB2, TMEM198, ENHO, ENSG00000250654, MAP4K3-DT,
IRX4-DT, ENSG00000282527, MRPS30, MAP2K2, BHMT, MAPK15, LINC01815, ERCC6L, HAUS7, IPO9, TET3, PTPRM, SEC24B-AS1, TACC2, RNF152, ENSG00000268751, MYL9, CEP131, CAPZB, WNT7A, KCNH1, BRINP2, PRSS42P, ADM2, CATSPERD,
AP001029.1, RTN4RL1-AS1, STMN1, RABGAP1L-DT, UVSSA, CLXN, ENSG00000235510, ENSG00000244036, SHISA9, RNVU1-1, MIR99B, PLA2G4B, WAPL-DT, NADK, CSPG5, UCKL1-AS1, ENSG00000231344, AC092447.4, ENSG00000264145, SLC13A5, AL390816.2, TMEM74B, ROBO1, AL139286.2, AC005262.2,
AL049870.3, ENSG00000226557, RPL36P12, MSRB3, ANKRD19P, RPS7, ENSG00000250850, RAB2A, LOC124905349, OSMR, WDR90, CYP26C1, GPR37L1, GTF2E2, LOC124904695, RGPD8, DENND6A-DT, GCLM, LINC01582, MIR513A1, AC022182.1, MAP2K3, TNFRSF19, ERC2, STUM,
KLF17, MIR527, PAPLN, ENSG00000250600, HBM, ENSG00000278404, WNT6, EI24, CENPI, LPL, GEMIN7, NCOA7, KCNQ2, AC007405.3, HUWE1, ZNF487, RBPJL, KIF5A, PPM1N, AL031432.1, MIR518A2, OR7E14P, ENSG00000282827, AC012363.1, MRGBP,
ZNF804B, LRP8, SDC4, SYS1, CSF1, DEGS2, GRAMD1C, ADGRG5, FBXO44, VRK2, DNAH8, Z82214.1, CRBN, AF186192.3, ENSG00000243744, CDKN3, ENSG00000225505, ZNF181, TRMT1, AVPR1B, RAD23A, AC087664.1, NUDT14, LONRF1, FRAT1,
SLC35F3, CGREF1, HOXD10, UGT8, EPHX3, ENSG00000159239, ENSG00000253549, ENSG00000170919, DNPEP-AS1, EVX1, ENSG00000270705, AP003555.2, AZIN2, TRIP12, EXT1, ENSG00000259059, KANK4, YRDC, ZGPAT, GPC3, PABPC4, PGAP4, ZNF699, TMEM98, IGF2BP3,
C10orf95-AS1, APRT, GNPTAB, MAHAC, ENSG00000228323, ADGB-DT, NAALADL1, ENSG00000246100, FHIP2B, RGS22, DUOXA1, PAQR4, REST, PODNL1, ATG2A, SLC50A1, ENSG00000224040, ADCY6-DT, C10orf53, ZNF143, EXD2, ENSG00000219391, ENSG00000280242, DCAF15, ENSG00000283010,
ENSG00000213770, CEBPB, ADAM23, SLCO4C1, AK1, NDUFV1-DT, RFX7, FBXW11, MARCHF10-DT, ENSG00000223559, SULF2, ENSG00000204894, TRDMT1, SEC14L5, CYB5D2, SDF2L1, RPS2P20, SHISA4, SMAD3, ENSG00000254791, SNHG10, MAPK6-DT, RPL6P21, DAPK3, ENSG00000237436,
NANS, TGIF1, SMAGP, ENSG00000235084, HOXC10, PKM, SPINT2, KCNK7, AL031709.1, GSC, ENSG00000230899, SELENOW, AK5, GHSR, ENSG00000229970, PLA2G12A, RASSF5, SPIRE2, HMGCLL1, MIR200A, PM20D2, PTTG1IP, DPY19L2P5, ARHGAP42P3, AC004156.1,
PSEN1, PTPMT1, CCDC102A, SAP130, LOC101928499, LINC02614, ENSG00000279058, ST6GALNAC6, SMG1P1, ENSG00000197536, PRLHR, INF2, SNAPC2, GAB1, RNF166, BDH1, TRAM1, CCNB3P1, SH2B2, TRAV1-2, AL590714.1, ANKRD36BP2, MPV17L, SEPTIN3, ENSG00000227397,
ZPLD2P, GCSHP5, KREMEN2, DHX35, PLAC9P1, ENSG00000255111, DPPA5, ZNF654, TRBJ2-6, RNU6-2, AC127024.5, ZSWIM9, PCDHA11, ITGB7, MAP1B, LRRC72, RRAGC-DT, TAF7L, UBQLN1-AS1, SETD1B, MIR455, KCTD20, MYO15B, SNX31, CHST12,
NRBP2, KIT, ODAD1, AL035404.2, ENSG00000275559, FRG1JP, TPMT, ZKSCAN7, TMEM44, SETD5, MIR152, TM4SF19-AS1, MEF2D, SERPINE2, FLNA, ACAP2, POU2F3, MCCC1, DYNC1LI2-DT, AL354811.1, RNA5S12, KXD1, MAP6D1, ZNF470, ANKMY2,
ENSG00000253720, ENSG00000236333, NIBAN2, ZNF573, TAB2, ACTB, AL353708.1, ZDHHC22, LOC105376412, ACTR3C, ZBTB4, ENSG00000260340, STARD7, CTNNA2, SYT5, KCTD12, ABCB4, RNU6-106P, ST18, INTU, FADS6, PER2, ACRP1, NRP1, AFF4-DT,
AP001363.2, YTHDF1, VDAC1, ENSG00000251583, ETV6, CERK, AC073263.2, FMR1-AS1, CDH2, ENSG00000273433, KBTBD8, C2CD2, MAP3K7CL, PNMT, LBX1-AS1, XYLT2, ENSG00000267352, INO80, OR14A16, LINC02897, ENSG00000132204, CCDC39-AS1, ENSG00000106540, TLX2, TSC22D3,
ANKZF1, HNF4G, MEX3D, CRAMP1, IRGQ, PTPRS, NMRK2, NME2, DIRAS2, TENT5C-DT, GALNT6, ENSG00000274245, ENC1, DHRS12, GMCL2, RP9P, TRIM41, AC068790.6, PPP1R9A, ENSG00000283663, IGF2, LGALSL, ZBTB46, PKD1P5, ACADL,
SMIM29, COPS7B, ENSG00000188646, ACD, TXNDC12, ENSG00000231909, TSSK6, AC025277.1, ABCD3, ZFAS1, CD2BP2, ADGRL1-AS1, ENSG00000250770, TPTE2P7, DIRC3, IGFBP3, FUOM, LINC01168, CEBPA, GAS2, MED14, ADAM11, ENSG00000228265, PVALB, HYI,
RXRA, CALCB, LINC01979, LTC4S, PTBP1, ENSG00000250339, ENSG00000186493, PRR23A, AL161785.3, FTHL18P, CHAF1B, AL591623.1, HGS, UBE2O, TBC1D8-AS1, ENSG00000233008, ENSG00000283430, ZNRF2, ENSG00000246627, TBC1D2B, TMEM268, CR2, PHLDB3, PDZD4, ENSG00000255947,
ATP11A, SNHG18, OXTR, TRMT44, PDCD2, KCNC1, TUBB, SLC35A3, TGFBI, GNPNAT1, NWD2, ATP2A1, BRD9, RRAD, EEFSEC, PITPNM2, ADRA2C, USP14, COPE, PCSK2, ADRA1B, WHRN, FAM78B, UPP2, ENSG00000238123
